microRNA set: replisome (GO:0030894)
Species: Mus musculus
Database: miEAA, GO Annotations indirect mature

microRNAs (1):
- mmu-let-7b-5p
